GO term: oxygen carrier activity
Species: Drosophila melanogaster
Database: Gene Ontology annotations
Description: Binding to oxygen and delivering it to an acceptor molecule or a specific location.
Identifier: GO:0005344
Parent terms: is a molecular carrier activity
Aspect: molecular function
Evidence codes: IBA biological aspect of ancestor

Genes annotated directly (1):
- glob1 (globin 1): enables, IBA
